ZNF716 (zinc finger protein 716)
Homo sapiens, ChEA3, ARCHS4 co-expression library

Content: the 300 genes whose expression follows the factor's most closely across public RNA-seq samples

Co-expressed genes (300):
NPFFR1, CA5A, KCNG4, ZBTB8B, FAM221A, TCF23, ZNF793, TSLIG3C, PKD1L2, ZNF713, MOGAT3, HCAR1, RHBG, ZNF556, ZBTB8A, AP4S1, BCAS4, TLCD2, TRIM73, TMEM266, MORN3, MCF2L2, KIR3DX1, LRRC57, OR7D2,
ACBD7, NMNAT1, IZUMO2, SH2D3A, GEMIN6, ZNF774, CCDC122, CATSPERG, ATP1A4, ZNF891, RBM22P2, ZNF665, C5AR2, SLC35E3, TMEM105, RPS6KA5, ZNF383, IZUMO1, ADGRD2, PPP5D1P, VN1R67P, OLA1P3, MPV17L, ZNF850, ZNF554,
GSDMA, SPIRE2, GTF2IRD2, RILPL1, ZNF506, P2RX5-TAX1BP3, SLC26A8, PCDHB1, HERC2P8, HERC2P5, ZNF674, MRPS17P1, DAPK2, TERB1, PDE4C, RDH13, KIF6, PSPN, SPATA6L, CRPPA, ZNF843, PCDHA4, TMEM192, WTIP, DAND5,
SLC27A5, SLC52A1, NUGGC, FOXL2NB, F2RL3, SLC9A4, PLA2G4C, USHBP1, TCEANC2, TRIM72, ZNF320, ZNF969P, IDO2, WFDC1, PDZD7, SLC36A2, ZNF8, ZNF26, DMC1, U2AF2, SLC25A45, PDE11A, CYP27C1, HTN1, CNR2,
SLC25A16, TSPAN10, ACOT11, PLEKHD1, ZNF382, PDCD6IPP2, ZNF99, NICN1, TMEM213, FAM227A, AMD1P4, PRR19, ZNF431, OPA3, ASPA, METTL21A, CCNB3P1, LRRC36, GTF2IP7, ZNF70, CATIP, HNRNPA1P54, MAS1, ZIM3, ZBTB3,
CLN3, ZNF829, HYKK, ZNF490, AP5S1, CNKSR3, ZNF785, SCLY, XPNPEP3, PXMP4, CYP3A43, FBXO48, OPRD1, ATXN7L3, TMEM68, GABPB2, GALR1, NMTRS-TGA3-1, IGHD1-1, IGHD1-14, IGHD1-20, IGHD1-26, IGHD1-7, IGHD1OR15-1A, IGHD1OR15-1B,
IGHD2-21, IGHD4-11, IGHD4-17, IGHD4-23, IGHD4-4, IGHD4OR15-4A, IGHD4OR15-4B, IGHD5-12, IGHD5-18, IGHD5-24, IGHD5-5, IGHD5OR15-5A, IGHD5OR15-5B, IGHD6-13, IGHD6-19, IGHD6-25, IGHD6-6, IGHD7-27, IGHVIII-22-2, TRBD1, TRDD1, TRDD2, TRDD3, TRIM60P10Y, ELOCP4,
STPG1, KCTD19, IGHD3OR15-3A, IGHD3OR15-3B, MTFMT, CFAP92, MTND4P30, RPS6P20, TSPY21P, ELOCP13, FAAP24, KRTAP5-14P, LINC02210, XKR9, PGBD4, OLA1P2, BNIP3P37, PCDHGA6, POLN, TOGARAM2, YWHAEP2, KRT42P, MTND3P3, LHFPL5, STMND1,
DHODH, PAAF1, TSPY16P, TMEM212, PTGES3L, PCDHA9, ELOCP33, IGHD2OR15-2A, IGHD2OR15-2B, ELOCP9, NOP9, DRC8, CCDC30, INO80C, RASGRP3, ZDHHC24, UBXN2A, KCNJ14, CEACAM22P, BCL2L15, ASB18, GANAB, MTO1, GIPR, CABP4,
CDY8P, CA5B, UPF1, EFCAB12, ABCA9, LASP1NB, LRRC74B, NOS2P3, ZBTB25, RPL21P135, BNIP3P28, CYSLTR1, GPR82, ABHD1, PTGR2, HINFP, MPLKIP, NOS1, AS3MT, SHISA9, RNFT2, FER1L5, ZNF396, TFAP4, UQCRHL,
CFAP69, ZNF321P, ZNF101, BLTP2, FUT2, CFAP74, AFMID, MTND3P20, ZNF726, LRRD1, HRH4, HELB, ZNF557, IFT22, PCDHGA8, TMC7, CCDC150, ANKS4B, ISY1-RAB43, ADAMTSL3, SLC14A2, DISP2, MGAT4C, OTUD6A, FAM228B,
ZNF445, TPTE2P2, NFE2L1, DMAC2L, ZNF675, NEK5, CYP4F8, INGX, TAF8, SPACA6, FAM177A1, SEC14L4, LCTL, ACOXL, ASB3, BCL2L14, MDS2, OR7E94P, LYRM4, ZKSCAN3, TCAF2, MOGS, TRAPPC2, SFXN2, ZNF273
